Organism: Homo sapiens
Source: Harmonizome dataset DisGeNET Gene-Disease Associations
Set type: disease
Association: gene-disease associations curated from genetic association studies
Measurement: genetic association by data aggregation from genome-wide association and other genetic association studies

Genes (8):
TNRC6A, POMC, STXBP1, PMP22, RAPGEF2, SCN1A, SAMD12, SCN9A

Set: Idiopathic Myoclonic Epilepsy
Link: https://www.disgenet.org/browser/0/1/0/C0338478
